Organism: Macaca mulatta
Source: Gene Ontology annotations
Aspect: molecular function
Evidence codes: IBA biological aspect of ancestor; IEA electronic annotation

Genes annotated directly (2):
- DNASE2: enables, IBA; IEA
- DNASE2B: enables, IBA; IEA

GO term: deoxyribonuclease II activity
Catalysis of the endonucleolytic cleavage of DNA to nucleoside 3'-phosphates and 3'-phosphooligonucleotide end-products.
Identifier: GO:0004531
Parent terms: is a DNA endonuclease activity, producing 3'-phosphomonoesters
